Gene set: SW1271_LUNG
Species: Homo sapiens
Database: Harmonizome dataset CCLE Cell Line Proteomics
Description: Small Cell Lung Cancer cell line (Cancer Cell Line Encyclopedia)
Link: https://depmap.org/portal/cell_line/SW1271_LUNG
Set type: cell line
Association: gene-cell line associations by differential expression of genes across cell lines
Measurement: protein expression by mass spectrometry

Genes (305):
GABARAPL2, HOOK2, LNX2, TNS1, COASY, SLC1A4, ZYG11B, THEM4, MRPS18A, ZBTB7A, TARS2, MTUS1, HAGHL, CARMIL2, MED21, UBE2NL, KMT5A, DNAL1, IGFBP6, PPP1R14B, RPS23, CLOCK, PRADC1, AFF1, ATP6V1G1,
RNF146, CP, SMAD3, BUD31, SYBU, HOGA1, NUDT22, CTH, PXMP4, LIMD2, JMJD8, WNK1, TMEM120B, ARHGAP30, XPNPEP3, ATP6V1B2, ATP5PD, RPS18, SIX5, DHRS1, PXMP2, CBX6, FAM114A2, DGUOK, SNX25,
FAM169A, PAK3, MIER2, CYP1B1, KDM6B, ALOX5, AFAP1L2, CCDC25, ATG9A, DHX8, SRR, RNF170, IDH3B, PDXK, TSPAN10, CTR9, MEAF6, CCDC14, HNRNPC, SNTB1, PPP1R12A, ZC3H3, CHD1L, CLCN5, NDOR1,
POLR2M, RCL1, CRTC3, NSDHL, CBX3, HDGF, MRPL17, BMP1, CDC16, CPSF7, TAOK2, RPP14, ACTR3B, TXNDC11, SRCAP, RDX, DHX33, LYPLA2, PIAS3, RBBP6, BAIAP2, TLE5, PPP3R1, HMGXB3, TRIM28,
KRT13, HSD17B10, STX10, ENSA, GRK6, PMM2, SHB, IRF6, VAC14, LPIN2, TXLNG, GPT2, NAV1, GPAA1, DTX2, CTIF, ADGRF1, COX6A1, RLIG1, SHROOM2, SORD, DUSP12, GGCX, OSTM1, SEPHS1,
TTC5, UBAP2, FZD1, ARAF, PLP2, TRMT6, SULT1A3, TUBG2, ZNHIT6, NAXD, ZHX2, PDCL3, WDR87, UNC93B1, GTF2E1, RBM12B, MX1, E2F4, KLHL13, C2CD2L, CS, BTBD2, DECR2, RMDN3, UBE2J1,
TUSC1, SSBP1, RNF11, CACNA2D1, ZNF316, POGLUT3, SRSF3, SLC50A1, KPNA4, MRPL49, TAGLN3, MAP3K5, UTP23, SASH1, MARCKSL1, INF2, VAMP4, TAGLN2, TLCD4, FOSL1, PFN1, CHTF8, EIF3J, SETD2, GABPB1,
PCOLCE, APLP2, GANAB, ATP6V1B1, C1orf122, M6PR, POLM, TCEAL3, COL5A2, FNBP4, GAA, SNX17, TSPAN1, CERS4, TMEM131L, RABL3, NME6, ENGASE, STXBP5, PTCD2, MSLN, HP1BP3, CENPE, AP3M1, USP14,
KLC2, ELOVL5, LRRFIP1, DUSP23, TRIB3, EIF3I, CLUH, CMIP, XAB2, ALDH1A2, BLTP3A, HSPA14, COX11, NUP62, LIN54, RPS10P5, ARHGAP23, UBP1, GDI2, FBL, ATL2, TARS1, SNX3, DIAPH2, CLK2,
TSEN2, C12orf43, POFUT2, MAGEB2, BSG, RHOBTB3, STK24, ZFYVE21, DDX56, RPS11, APOL1, DDIT3, TRIR, NKRF, PSMD4, SIK3, RPL27A, CDH1, SS18, TRIM24, CLSTN3, ROCK2, HMGA1, RTL8A, SCN11A,
TMED8, ATG2B, ACOT4, MRPS22, PMVK, HMGB1, PLTP, NDUFAB1, NARS2, PAK2, MANEAL, KRR1, DEFA6, ADGRE5, UGT1A6, FBLIM1, DOCK8, CPNE8, FGFR1OP2, DLST, PPID, STEAP1, PHF1, S100A4, TRAPPC4,
NCBP3, GNPAT, DYRK1A, MID1IP1, CLDN3, EIF3F, LTA4H, FYCO1, BRD3, GDPGP1, LRRC8B, CLASP2, DNAJC9, ZNF646, MTERF1, EGLN1, NCOA2, ITSN2, ACSF3, MFAP1, WDR53, PKP3, B3GNT3, RRP15, HEXIM2,
DPP7, MRPS12, TOMM7, GNL1, YTHDF2
